Organism: Sus scrofa
Source: Gene Ontology annotations
Aspect: biological process
Evidence codes: IEA electronic annotation

Genes annotated directly (3):
- SLC41A1 (solute carrier family 41 member 1): involved in, IEA
- TMEM94 (transmembrane protein 94): involved in, IEA
- TRPM7 (transient receptor potential cation channel subfamily M member 7): involved in, IEA

GO term: intracellular magnesium ion homeostasis
A homeostatic process involved in the maintenance of a steady state level of magnesium ions within a cell.
Identifier: GO:0010961
Synonyms: cellular magnesium ion homeostasis
Parent terms: is a magnesium ion homeostasis; is a intracellular monoatomic cation homeostasis
